microRNA set: embryonic heart tube development
Species: Homo sapiens
Database: miEAA, miRPathDB GO Biological process mature

microRNAs (3):
- hsa-miR-200a-3p
- hsa-miR-138-5p
- hsa-miR-200a-5p
